Organism: Homo sapiens
Source: Enrichr library Rare Diseases AutoRIF ARCHS4 Predictions
Set type: genes associated with a disease
Resource: https://amp.pharm.mssm.edu/geneshot/

Genes (200):
APOF, SLCO1B1, SHMT1, ACOT11, SAA4, C8A, XRCC2, F9, ABCC9, CFHR2, HPR, RP11-307A17.2, C6, ABCB4, CYB5R5, ABCA6, ADH4, IGFALS, ZNF445, CFHR1, ASTN2, DPYS, CYP4A11, MYLK3, AGXT,
ZC3H11D, CYP4A22, CFAP69, INTU, SLC22A7, UROC1, BAAT, ZNF670-ZNF695, WTIP, BHMT2, HELB, CYP2C8, ANGPTL3, FGA, ATP9B, HAO2, PLGLB2, ASB3, UGT2B7, AFM, TBC1D8B, RILPL2, HAO1, ADH1A, SPTLC3,
ANKLE2, CYP2E1, SERPINC1, OIT3, ZBTB8A, MAT1A, RPAP2, TFR2, C4BPB, B4GALNT2, NEDD4, FGB, TTC7B, MTND4P20, CYP2C9, C4orf36, C3P1, HGFAC, A1BG, CYP2D6, SHISA9, F12, HTN1, SCO1, MASP2,
RP11-286N22.8, CLN5, NOPCHAP1, FCN2, TCAF2, ABCG8, HSD17B13, FCF1, SRD5A1, MYORG, SFT2D2, ACSM5, HRG, GNMT, C4BPA, F11, FRK, UGT2B4, RP4-608O15.3, ACSM2A, CYP2B6, AMDHD1, APCS, HSD17B6, KPNA5,
KNG1, WDPCP, TMEM182, FMO3, CDKL5, STAB2, SZT2, FGL1, PAH, ITIH4, C9, ACOT12, BLOC1S6, ITIH1, HPD, APOA5, ERVW-1, ATXN3, CCDC125, UGT1A3, C15orf40, LPA, DMGDH, AL023806.1, AGXT2,
CPB2, TIGD1, UGT1A4, PCSK7, TDO2, BDH1, GHR, UGT1A1, MIPOL1, TMEM212, SDS, SLC35E3, MCF2L2, KYNU, C8B, PGLYRP2, PIPOX, CCDC169, SLC27A5, CFHR3, ORM1, AKR1C4, FTO, PON1, MBL2,
F13B, ADAM32, INO80C, RDH16, METTL21A, FTCD, ZNF471, PEX26, SULT1B1, MORC4, ACSM2B, CYP3A5, PLG, ADI1, CYSLTR1, HNRNPA3P6, TMEM192, RNF115, AOX1, EIF3A, ALDH8A1, CFHR4, FAM228B, ORM2, FAM241A,
KIAA1328, TAT, ARG1, GLYATL1, SLC22A1, CFHR5, RP5-966M1.6, FBXO15, BHMT, ABCB11, SLC2A2, CYP2A6, GLYAT, CCDC122, ADAMTSL3, SERPINA10, CHST12, CYP8B1, CPN2, GYS2, TMEM45A, RPS6KA5, UPB1, HPX, SLC25A47

Set: Behr syndrome
